PMC6344081-elife-40364-supp5.xlsx-PLZF Peaks H3K27Ac gain-Unnamed 10 ZBTB16
Homo sapiens, Enrichr library Rummagene transcription factors

Study: PMC6344081
Set type: gene sets mined from supplementary tables of open-access papers
Resource: https://rummagene.com/

Genes (180):
FHL2, ANKFN1, FAT1, TRAF3IP2, DUSP6, ZNF143, ITPRIPL2, LRMDA, SCARA5, ABCA8, SPEN, MMD, AOAH, MROH9, ACSBG2, CXCL1, RAB8B, TMEM267, RIMS1, MARCHF10, ST6GAL1, ADIPOQ, TJP2, CAMK2D, PDLIM5,
CNGB1, DMRTA1, PCSK5, ZNF703, KRT6B, COPS8, SLC8A1, BMERB1, ANAPC16, NAPG, SLC5A12, SLC14A2, LATS2, FER1L6, CPLX2, GFRA1, PLEKHH2, ATP10A, NIN, CXCL3, PDE7B, TMEM100, DCP2, ETS1, DSEL,
CMTM6, APOB, HIVEP3, TG, ABLIM3, ZBTB16, SYNE2, CXCL6, EPHX1, AREL1, SACS, DLC1, MBNL2, CDH2, SLC9A8, ARHGEF19, EBF1, FLRT2, CDH5, PDGFRL, KCNE4, NMT1, GPD1L, TDRD9, DNAJB12,
MIOS, LPP, FNDC3B, TBXAS1, NCAM2, PDZD2, PC, KRT6C, VCL, GPR176, FXN, FOS, ASCC2, FKBP5, SLX9, ATG13, PRMT6, ATP1A2, TRIM71, SDHD, EFNA5, SEMA3C, ASIP, PARN, MAP2K6,
PLXNA2, APBB2, THADA, PTK2B, ARSG, SSH2, BPIFB4, MROH2B, IGF2BP2, KRT6A, ISM1, NFIA, ATF2, CXCL5, TAFA5, PDE1C, SBF2, CACNB2, LDAH, SAP30BP, PTGER2, NIBAN1, FMO3, AFF3, TMEM178A,
MYOM1, POLR1A, XRN1, IL1R1, SAMHD1, SMIM23, SPATS2L, RAD51B, SYN2, HECW2, CCN2, ALPL, PDE9A, GADD45G, ABHD5, CLTB, ZNF438, KIAA0825, LIPC, BICC1, RWDD4, CCDC68, KCNMB2, SLIT2, DCLK1,
GSG1, PRRX2, SULF1, CXCL17, PMAIP1, SIX6, OSBPL5, LEPR, NUP54, ZPLD1, OSBPL6, DUSP23, STK39, ZHX3, ARRDC2, ATP6V0A2, HMGCLL1, NFX1, TACC1, SRSF8, CRADD, CXCL2, CLASP1, CYB5A, FTO,
SPAG9, SLC44A3, DSE, C6, CSTPP1
